ME3 (malic enzyme 3) (part 4 of 4)
Homo sapiens, TFLink, small- and large-scale evidence

Targets, continued:
MPP2, TMEM258, LILRA5, UBL7, NBAS, CYB5R1, SPRY2, MPDZ, MDP1, MMP10, CNOT12, PES1, PPIH, VRK3, RASSF2, ZSCAN32, PSME3IP1, CHD5, PCDHB11, PSMA4, SDC2, TMEM44, AK4, TPK1, PPWD1,
ADARB2, SFXN4, FAM13B, PDF, BSCL2, NF1, TBP, PRMT2IP, MYBL2, NHERF1, YIPF7, NMU, LDLRAP1, PEX5, TRAPPC9, PTGES3L, SMCO4, GDPD5, UNC119B, CRYBG3, ACY1, AP1B1, LIMD2, THYN1, HOMER3,
VANGL1, RABAC1, CTNNBL1, SPATC1L, REV1, SH3GL1, ATRX, DDX43, RUBCNL, GATAD2A, CDC42BPG, SPSB1, ITPA, MAEL, RADX, DOCK11, ATP6V1E2, ITIH4, ATAD2B, ZC3H7A, TIGD6, JRK, PDLIM3, GAS1, PIGT,
APOBEC3B, DCAF5, CYP3A43, IL4R, NCEH1, CWC27, ZFYVE28, BTBD2, NOXO1, RNASE11, C19orf12, MARK2, PNO1, TBC1D22B, TRAP1, ZNF677, RHOC, ECD, SRCAP, ZNF79, CXCL12, ZCCHC18, GEM, RHOD, SCUBE2,
BMP6, MTURN, SLC25A39, CLCN4, CPSF6, ADRM1, SIPA1L3, TAF4, TYK2, ZNF628, NAXD, TSKU, NXPH2, MBLAC1, USP9X, VDR, RBBP9, TMEM208, NKAPD1, DPY30, PFKM, RANBP9, C18orf21, TMEM53, CYP2R1,
GTF3C6, PHLPP2, MOSPD2, LMTK3, MYZAP, FN3KRP, ZFPM1, COMMD3, SPMAP2L, ADISSP, RFESD, NEURL4, EVPL, CDCA4, SRP54, CTNND2, MRPS2, SRP68, CACYBP, IRX3, FUCA2, PQBP1, HSF2BP, RRP1B, HS3ST4,
RNF25, ATG14, ST7L, CYP19A1, RTKN, COL4A5, PTGS2, CNIH2, SLC25A48, RING1, LAMB1, COPA, ZNF268, GOT1, TFAP4, HNRNPD, PIAS3, UBA7, RAP1A, CEP85, PDE9A, ANKRD40, ARHGEF28, MMP7, PCBP4,
GGACT, EXO1, TUBA4A, U2AF1, SIRT7, C6orf89, DOLK, NLRP1, TBC1D4, CHN2, RPRML, YWHAB, DZIP1L, CA13, GPR158, MBLAC2, MYL12A, PFDN4, NOL10, SUN1, ZNF219, SAXO2, KDELR2, NOP53, TTC4,
LGALS8, THAP1, B3GNT6, MICB, INVS, FOSL2, GPR155, FBXO46, AFG1L, TBC1D7, ZNF644, ROBO2, UNC79, PKD2, RABGEF1, RABL6, IARS1, GATAD1, MNX1, FBXW5, TFR2, FOXO1, HJURP, TUSC2, ALG6,
GARRE1, CDH18, DTD2, PTPN18, DLX2, CCNDBP1, CCDC88A, RXRA, LRRC14, TTC6, ANKRD2, CHCHD2, PDCD7, SMURF1, SF3B3, ZNF302, ERCC2, MAIP1, UGT8, NUDT8, GRM1, EFNB3, TSHZ2, RPL22L1, GABARAP,
GMPR, SMYD3, CTPS1, ERC2, POMP, SMARCD1, PSMB6, JAKMIP1, UAP1L1, SLC25A40, SEPSECS, CDK5RAP3, SYNPO2, BHLHE40, NXNL2, FLYWCH2, RFLNA, RIMS2, UQCR10, ZNF318, TDRD12, GMEB1, MASTL, DERL2, ATRN,
LRIG3, IFRD2, PKIB, VPS37A, STX19, SGCZ, CLIC1, ANKRA2, BCL7C, HYPK, LYPLA2, PXDC1, GATA3, SYCP2, JAK3, MLX, PAWR, CHD9, PAIP2, KCTD6, ZKSCAN1, MRPL40, PDE6A, ANKRD13A, MON1A,
MTCL2, PCMT1, WBP1L, NOL12, RRP1, ZNF598, EPHA7, H4C1, WDR3, MTRR, KCNS2, SRD5A1, PKM, LENG8, CRYL1, FAM53B, GADL1, MYO7A, ZNF175, NUBP1, TSR3, RNF225, ABHD18, ACLY, CACNA2D1,
CD63, CERK, C6orf136, TMEM107, ZNF579, FBH1, BMP8A, BMPR1A, NUDT19, PHIP, CHAMP1, MRTFA, RIPOR2, NOS1AP, DNAAF3, SVIP, DSCAM, LDLRAD4, SACM1L, WRAP73, C21orf91, NBPF3, APOL2, NFYB, TGFBR1,
DNAH6, EMC6, SPECC1L, CELSR3, SPATA7, OOEP, CENPL, TUBB, NREP, KIF1B, ANKRD62, PIGP, MLLT6, ZNF202, PGS1, GTF3C4, RUMY2, TJP1, DFFA, CD47, C1GALT1, DNAAF2, SCML2, NPTXR, SAP30L,
CAMSAP2, SLC26A6, CNGA1, PLK1, TCEANC, MOB1B, B4GALNT1, ZNF112, ALK, NKD1, MAK16, WDR5, SGO2, CHDH, MYO5B, CEP78, TTC3, PPP1R3E, DGKD, SNX30, RARG, CDC27, MCM2, PCDHGA8, PHF3,
INAFM2, MRPS12, TIMM21, FMNL3, C17orf75, NFXL1, GEMIN8, REELD1, RPS6KA4, NBPF9, VASH2, PPIG, KCNA2, SLC25A5, MANBA, SRPK2, RPL10A, ZBTB37, MRPS14, PLS3, WASHC5, RFC2, WAC, S1PR1, MED25,
LRP1, NATD1, TSSK6, ORAI1, FAXDC2, OVOL1, WWC3, AADAT, YWHAZ, SH2B2, LYPD6, NIBAN2, UBAP2L, DLG2, TIFA, SOX21, SHISA4, HOXD8, RPF1, PRXL2B, GALNTL6, ADGRB2, TIRAP, LTB4R2, NEGR1,
GLI4, FUZ, SLC38A10, WDR83, NCK1, LRAT, CEMIP, NEMP1, SMIM14, RUNDC1, ZDHHC1, TBCB, CMBL, DUSP28, NARF, EIF3L, CFAP126, ZNF830, VPS13A, HYCC2, LGALS3BP, C5orf63, ASDURF, SLC30A5, SCUBE3,
ADRA2B, HILPDA, HSF4, BMP4, LNX2, ZBTB7A, CAMKK2, SLC35E3, TRIM15, ZHX2, PSTPIP2, C1orf174, PFN4, ZBTB49, H2AC4, DTD1, TMEM131L, GPS2, YBX3, MRPL28, ABHD4, IRF1, ANKS1B, PLPP2, SMIM12,
BBLN, LEMD1, AMACR, WNT11, FDX1, SPRY4, ZNF324, NR4A2, CD160, HK1, EDC4, SDF2, EIF2B4, GPR108, ELF3, STAC, ZNF713, PDAP1, RPL6, CEBPB, PSD2, POLR2C, PPP1R26, CENPBD1P, SAAL1,
CABP1, RPL37A, THTPA, RNF169, RBM27, PIP4K2A, ANGPTL3, SYNGR3, IFI27L2, CALU, IDH1, FAM187A, FAM182B, GLB1L, ZNF781, MRPL58, TBK1, CREB3, LYAR, PCDH8, COL4A6, SLC2A4, SPRED1, TM9SF4, PSMB3,
PRPF40B, WDPCP, ZNF550, TUT1, RASSF5, GOLGA8B, CLSTN3, GRM3, ZNF37A, ARMC6, MRPL17, CHLSN, H2BC4, SH3YL1, CAB39L, RBBP5, TLR6, CSNK1G2, LPAR1, NDUFA9, DNAJC3, HEMK2, SLC35F6, RNASEK-C17orf49, LRRC46,
ASB6, NDUFB1, MEIS2, ELOC, MARCHF6, MRPL36, BLVRA, TAOK1, HABP4, SLC12A6, PCNA, RELB, AHSA2P, C22orf23, KCNN3, PPP4R3A, AJUBA, CASK, CIAO3, TMSB4X, SERGEF, C20orf203, ING2, PI4KB, HEMK1,
AXIN2, TRIP6, FAM169A, EIF2AK1, SERINC3, AMIGO2, SRXN1, TAOK2, NDUFV2, ANK1, FBXW8, MRPL11, PIGV, RPS10, RAB24, COQ9, ENPP5, TXK, RPL35A, C3orf70, NFU1, CBARP, FHDC1, RPN1, PLGRKT,
TSHZ3, GLUD1, BIVM, EXD3, AKR7A2, ELP1, HCFC1R1, ATG12, RAB26, VGF, SCNM1, TRIM59, SCN4B, PDE12, OSBPL3, SCAMP4, PTGR1, ISY1, ATG4D, IGFBP3, TEPSIN, TIMM23, SCMH1, ATR, TUBGCP6,
MRPS24, TMTC2, CLDN7, KLHL24, ARB2A, AMTN, DOC2A, GABPB1, KDM2A, COX11, GLOD4, MT-ND1, PCED1A, CEP126, SEL1L3, CCDC83, PGM5, STAMBP, GULP1, SENP2, CIB2, FGD1, PPP1R16A, EDRF1, OSGEP,
HROB, DDX24, ARHGAP28, ACBD7, CSAG1, RPS19, ZNF442, ANKRD52, LYPD1, DYNLT2, AP3S1, TMEM120B, ZFAND5, ITGA3, EIF5, ERI1, LONRF3, IKBKE, MAP4, CD81, AAK1, PCDHGA2, MORN5, BBS10, CNST,
ABLIM1, PACC1, DAAM1, FAM3B, TUBA1C, FHIP1B, KTN1, ADAMTSL5, ISG20, HMGN2, LRCH4, RBBP8NL, ATP6V1G2, DSCC1, ARHGEF26, TMED4, GOLGA2, ACOT13, PIGH, IFIT1, AKAP3, HOMER1, GDF11, TOB1, ASMTL,
MVP, HSDL1, OR4K1, DMTN, ESR1, USHBP1, DNAJC13, ABRACL, HEATR6, DDX31, LENG1, TNPO2, VWA3A, N4BP1, MC5R, PHF19, ANKRD24, KIF11, BLTP3B, BCL2L2, CHSY3, ZBTB40, BAZ1B, MKLN1, TLK2,
ANKRD20A8P, TTC27, PPP2R5E, BOC, CFAP43, USP42, ZNF334, H2AZ1, LTV1, CD55, FDPS, AGL, ANKRD13C-DT, DGAT1, ESS2, PPID, ATP6V1A, BACH1, CASTOR3P, TLE4, KIF21A, SEMA4F, AKR1A1, ARHGEF16, MRPS28,
BRD3, DUSP16, FNIP2, TIGAR, MAN2B2, PTPRJ, CTXN2, GSR, VWA2, HSPBP1, DDX11, NELFE, NUDT11, NKX2-1, TTLL3, MIA2, TMEM219, MORN3, ZSCAN16, AP4M1, AKAP13, SPATA17, MPZL1, MRPL12, HACD1,
MCRIP1, EPOR, CRNKL1, AP3M2, MACROH2A2, GPT2, PPP1R3F, TBC1D13, LMF1, BRPF1, WDR81, VAV3, UBOX5, FTSJ1, KAT6A, CLPB, ZDHHC20, TOR3A, ELK1, HDX, C1orf53, KMT5A, YME1L1, PKN2, SLC35B4,
MCAM, PCYOX1L, SLCO5A1, SLC43A1, CPNE1, EIF5A2, C13orf46, CARD19, PIGX, PCDH7, ZNF510, ARL6IP4, ETHE1, ZNF827, PAK1, AASDH, LGMN, TMX4, PSMD4, ZNF792, CCDC85C, C7orf25, TENT4A, SMARCA2, SNAP29,
ZNF66, MRS2, WNK1, FCHO1, GPI, PGAP2, C15orf40, SPC25, CORO1C, KATNAL2, KIF2C, LPCAT3, ANKRD16, RNF212, MRPL1, NAGK, SACK1D, MID1, PDGFA, FECH, POMK, SLC10A3, PIK3C2A, CABLES1, TRABD2B,
RUMY4, C1QBP, SH3BP5L, PKP2, FAM81A, AGBL5, FAM133B, JMY, TRUB2, DYNLT2B, HTR2B, UBA2, BMP1, DEDD2, RASGRP2, EEF1AKMT3, TRIM67, STIMATE-MUSTN1, S100A1, RPLP0, SLTM, SGSM1, ASB13, CCDC110, TTLL5,
RPS25, HDGFL2, ZNF600, PRRG2, CENATAC, ZNF33A, LIMS1, NSUN3, THBS1, DDX54, DDX19A, CIMIP6, GNL3L, YPEL3, PGRMC1, ANKUB1, FBXW4, TATDN1, VSIG2, TMEM201, ISYNA1, ETAA1, HNMT, TSEN15, SCNN1D,
PPP1R12B, GOLPH3, INHA, PRKAG1, RAB9A, SLC25A38, EFNA2, SNAP25, ATP6V0E1, FLYWCH1, FOCAD, MAPRE3, BCR, SNX4, FOXN3, AQP6, FBXL5, TMC7, IFT88, PAAF1, F12, SLC6A11, NPAT, NEMP2, IL10RB,
COTL1, MRPS17, STK39, KCNJ3, ATP7B, TAF3, TCEA1, RPL22, FAM133A, MID2, APRT, CLIC4, METAP1, PLBD2, DDX10, TMSB15B, AAR2, ZXDA, RAD17, CLHC1, MAP3K9, NHEJ1, MTA3, CBX6, PPP3CA,
TOP1MT, PRDX6, TMEM158, MRPS30, POLR2K, LYPD6B, HSPA9, TMCC2, XPC, SPTAN1, FKBP4, HSD11B1L, MTHFD1, ACTL10, EIF4B, MPST, DCAF10, TP73, RAB29, WDR82, PDZD9, ZNF134, ARID5B, CADM2, SLC27A6,
PKIG, PTGFRN, DRC3, YTHDC2, ARHGAP27, NLRP14, STK38, DGKG, SHMT1, PHOSPHO1, NME5, CITED2, PTAR1, VDAC1, GRK4, ELF2, NMD3, SHC4, CDK9, SMIM31, TMEM183A, PPIL2, TMED2, ORC2, ANG,
TOP2B, EEF1A2, RNF152, KIF26B, MBNL3, PDLIM7, TENM3, CENPB, MICAL2, GABARAPL1, HARS2, SESN1, GTF3C3, GDAP2, GPR27, BABAM1, PSPH, RHBDL2, SUCLA2, EEIG2, ZBED11, ACACA, ATG3, ANKRD36B, SHISA5,
DNAH14, CD163L1, METTL9, USP45, RAG1, SENP5, ENTREP1, METTL25, NUBP2, SLC9D1, DLG5, STX8, ZNF432, GALNT14, RPS6KA3, SNAPC1, SH2D7, CPNE2, KIFC1, OLFM1, GAL, RTN2, VNN3P, PSME3, PRR19,
KIF3B, PCSK9, BMPER, FERMT1, MPRIP, MEST, UBE2I, DNER, PHLDA1, UST, SNAI3, WDR7, CHM, RAI1, PUS7L, CHMP2B, CD276, FGF8, CSPG5, FABP5, TEAD4, SPTLC1, WDR87, KCTD3, RGS2,
BAG4, GPR52, TTC28, POLDIP2, BICRA, CCDC186, EPHB3, MRPS22, RHOA, PFKFB2, FBXL9P, GLA, GLS, LIPG, CCDC117, STARD3NL, ISCU, BUD13, AFAP1L2, MAFG, CLMN, MAPK8, DENND6B, APOL1, IKZF5,
CNEP1R1, ZNF3, PELI3, SLC1A3, PARM1, ATAD3B, RDH14, CENPA, SOWAHC, PTPRK, ZNF114, NINL, GRIN3B, BICDL1, PAXBP1, MALSU1, RPS6KA6, ZNF768, CALCRL, MRPS18B, NHSL2, PREX2, ZDHHC5, VPS52, REXO4,
NLRC5, ADAMTSL2, GJB7, MRPL54, FOXK1, TTC8, TGOLN2, PHTF2, USP6NL, TBC1D32, PRR16, VWA5A, BDNF, TSR1, ZC3H3, BECN1, RAB3IL1, NFASC, ZMYND19, STYX, PIN4, DLC1, DUSP9, MFSD12, ZNF260,
OTUD6B, RPS6KA5, TGM1, PARP16, TEX30, IFT43, WFDC6, TAAR1, MRPS18C, ESF1, SMUG1, ZFAND4, SUZ12, ZSWIM5, AQP7, PRKCSH, APPBP2, CELSR1, GTF2H2C, DRAM2, ZNF205, TEKT1, NEK2, ITGB7, CCNP,
PLEKHM2, XDH, LAMB3, CCDC174, XRCC1, PTPN4, RFC3, TNFAIP2, ZNG1C, ZNF548, TMEM185A, HSF1, MME, LRP5, CDK12, FBXL3, SNURF, ANKRD10, FIZ1, RBSN, PLCB1, KYAT1, INO80C, SLC1A2, PGAP6,
VSIG10L, PACRGL, SYT2, DPH7, EIPR1, ARL3, ZNF646, MAGOHB, TET3, SLC29A1, SZT2, DCAF17, HES6, RPS29, SLC25A29, TSPAN2, PAQR3, IFITM3, CHMP6, SLC7A5, ADO, TMEM168, RBMS3, UNC5D, MAVS,
ADAM2, GTPBP10, TNFRSF10D, ONECUT2, UNC13B, ERAL1, CDHR1, ALKAL2, MYT1L, TNNT1, VPS13D, TXNL1, PABPC1, GINS1, IFITM1, SCAP, ZNF804B, SARM1, TMEM25, NME7, TIMELESS, INSM2, FBXO2, MAPK4, SPATA2L,
MOSMO, DDX59, CALCOCO2, KCTD5, SPRED3, DECR2, MPV17L, AGO2, CRB3, CAPN2, AVPR1A, BBS5, SERPINB1, SAR1A, HEXB, SNX14, LGI3, SUMO1, ELAPOR1, ACSL3, ATP6V1H, EOLA1, RAB33B, SHF, KATNIP,
ZNF624, VPS41, CDK2, RNF216, HACL1, ZSCAN9, NOC2L, ADRA1A, ZYX, TATDN2, ANKDD1A, TRIOBP, APBA3, CKLF, CLASP2, TRAJ30, TFPT, FAM228B, USP36, SHCBP1, BMP2, PMPCB, PIGF, TYSND1, SNN,
PWWP2B, TBC1D5, AASDHPPT, ZNF106, TRIP13, SEC62, PHYH, BTN3A3, FBXO5, NKAIN1, PLA2G7, CLUH, AFG2A, MOB4, TCF19, CD70, IL17RB, CLTB, SLC16A7, RNASEH1, BTN2A1, TCERG1L, ZNF230, AXDND1, NRF1,
EXOSC6, NUSAP1, FXN, CNTROB, CDKAL1, EZH1, COMMD2, FGF10, FERMT2, GARS1, ASS1, HAUS1, SPIRE2, RAB6C, ANAPC10, ZNF700, ZBTB25, DIS3, TRHDE, DNAJA1, NUP188, CCDC127, ZBTB48, CDK5, TSC2,
FAM161A, OSTM1, MIEF2, ARF1, COX6A1, ANKRD28, PPIC, ZMPSTE24, VWDE, AGPAT3, FANCG, FZD7, HERC4, IL1RAP, KIF9, KIDINS220, IQGAP1, HS6ST3, ZNF274, ZNF408, DHX15, ANKH, DKC1, ELOVL6, ANKRD13D,
TUBA4B, HNRNPC, EIF5B, FOXL1, ZW10, ZNF286A, LYSMD3, SMARCD3, SREBF2, APOO, ASF1B, NPAS2, GTF2H1, LTBP4, SNUPN, SUN2, TNK1, WNT4, STIL, THOC1, DCTN5, KCNH8, FBXO44, KMT2C, NAALAD2,
ZNF267, PHGDH, NLGN4X, TSPAN4, SLC4A11, HSD17B11, WASHC4, BICRAL, RAET1L, UNC5B, ZNF222, TTC32, SLC16A2, CHCT1, MOCS3, FAS, SUSD1, TCP11L1, TRMO, BAIAP2, ZNF148, PLK3, RPH3AL, KREMEN2, CRACD,
DDHD1, CEP250, ILF3, ABHD17A, TRAF6, PNRC1, SMAD6, SMIM10L2A, PSMB1, BCL7B, BCL2L11, ZBTB7C, RNF31, GMEB2, ANKRD26, TMEM210, EFHD2, GPA33, SEPTIN6, DGKA, ZG16B, POMZP3, TARBP2, SLC24A4, DGKQ,
TCEAL1, HSPB2-C11orf52, PPP1R21, KNDC1, GNAZ, AP1S1, TUBGCP4, KRR1, ZBTB42, CIAO2A, MAPK1IP1L, ESRRG, DNMT3A, HAUS5, HRH3, PRDM16, DHRS7, RBM8A, TADA1, HMGA1, TMEM220, ELP3, STAT3, OMA1, KCNJ2,
SF3A3, GORAB, NUDT6, GOLGA5, LRP5L, QTMAN, POGLUT2, MOAP1, ARHGEF39, PALLD, MT-ND4L, CFAP263, PLEKHM1, COQ3, POLD1, IGFL4, ZNF736, ASTL, CCDC91, MSI2, RNF227, TAF9, GSX2, PPP5C, DLX1,
CYP26B1, EIF2D, DDI2, ECE1, MIDEAS, ANAPC1, C11orf65, PRSS27, GORASP2, PIR, KALRN, ZNF133, PIK3CA, ECT2, HECTD1, ABLIM3, UPP2, S100A4, FOXJ2, BLTP1, SLC22A5, SKIC3, SMAD5, VSTM2A, WDFY2,
NCKAP5L, GNB2, RAD51B, SP100, BHLHE22, LOC441493, RLIM, CNOT7, MTA2, P2RX2, HSPA5, FAM221A, AGAP3, HELQ, NBPF1, ZNF319, ESCO2, RNF8, ARHGEF38, DNAJA3, UNG, SEMA6C, ADPRM, AMER1, ZSCAN29,
RNF182, ZGPAT, WDR93, FZD3, RABL2B, OAT, KCTD17, SIRT2, MRPL21, GSE1, FAM81B, UFM1, PLAAT4, TMEM245, SPOUT1, BRD10, DFFB, CACNA2D4, TRPM4, GJA3, CENPX, RAB5B, KDM4A, SLCO2A1, GEMIN7,
EMC9, SLC44A1, VOPP1, NBEA, YIPF2, QTRT1, SLITRK3, GLIS3, PGPEP1, LRRC8B, DRC7, TPRG1, CNBD2, SLAIN2, RPGRIP1L, STX11, TMCC3, C2orf68, SCAMP1, ARID4A, LRRC8A, POGK, ELAC2, UQCRC1, MN1,
CCDC137, C17orf100, IQGAP2, YEATS4, TBX18, PLEKHG5, ALKBH1, ITPRID2, UFSP2, DMRT3, KCNH3, CLEC5A, QSER1, VMP1, H2BC21, CUTC, NOVA1, SEPTIN8, VDAC2, FXYD7, RRP8, ARHGAP4, TMEM237, HPS6, TXNDC16,
SEMA3F, HERC1, CPNE7, CASP9, ZNF396, ZNF761, HID1, HDHD3, RAB5A, DDX19B, RASL10B, MTERF3, UGT2B17, TRMT10A, ARL8A, PIK3R5, EXD1, PTCHD1, BBC3, TGFBR3L, CLCN6, SLC22A15, ST8SIA2, PUDP, TSHZ1,
PSMA3, RARS1, KBTBD6, ZNF217, HIKESHI, MAP3K8, PRKD2, TWIST1, PHLDB1, TIAM1, FGF2, CCDC80, KIF20A, ID1, UBAP1, SAMD10, UBN2, LIN52, MGST1, LRRC49, CYTH2, ZRANB3, ENDOG, CATIP, ASAP1,
COMMD7, ZDHHC13, GART, DOK7, RNF4, ARL1, MEPCE, IFT22, STYK1, PLEKHA5, RHOF, DPY19L1, UTP23, CTSA, NAAA, ARAF, RPS23, BCL11B, IGFLR1, MS4A8, EIF2B5, GPX4, LDHA, KLHL9, TRAPPC5,
LCOR, TIGD1, ASPSCR1, OTOR, SATB2, CAPZA1, TRIM16L, SMYD1, BRD3OS, ETS2, TCEAL3, NECTIN3, SLC38A2, NAIF1, ZNF256, THRAP3, DYNC1LI2, TLCD2, DHX38, RAVER2, CHID1, SRSF8, ZCWPW1, GPR35, TRIP10,
RIOK1, FBXL7, ACOT2, SLC25A26, ENDOV, MAPKBP1, DBN1, CIART, DSG2, PARK7, XPO7, FBXW11, GATM, CAP1, ACTR5, CEP95, AFF1, EBNA1BP2, ZNF135, SYT13, SSC4D, UBE2E3, PPDPFL, APPL1, ANXA11,
KCNIP2, TAS2R1, TRMT9B, DIMT1, GPR101, IL34, PATJ, LRP12, ATP5ME, POC1B, SWT1, FAM171A1, BCAS4, MSRA, RYBP, KLHDC8A, PSRC1, HEY2, LRRIQ3, FAN1, RGS9, IGSF9B, TRAPPC14, POLR2J2, MACIR,
PNN, SLC44A4, ULBP3, TRBV20OR9-2, ROR2, ZSCAN18, TRAJ3, TBPL1, SLC25A32, AK9, CNOT2, ANK3, GRIN3A, ZNF185, CTU2, ADAM29, STX2, ANO4, BBS12, GPAA1, RPL18A, DLGAP5, COMMD3-BMI1, RNASE4, CCNA2,
CTTNBP2, DUSP12, INTS13, ODF2L, ISX, ZNF331, SLC4A8, ZNF721, WDR45B, SNRPN, TMEM161B, ENAM, EME1, WDR4, PIM1, RNF44, NPEPL1, DDX39B, DUS1L, SPAG5, TRIB3, GJB3, HBQ1, EPB41L4A, ZNF215,
SACK1F, BEX5, NME6, ST6GALNAC2, NUP88, ERF, MFAP1, ERCC1, SMYD4, MYLIP, SASH1, VARS1, DAO, DHX9, ATP6V1F, TMA7, CHMP1A, ZNF395, ASNSD1, DCTD, RIN2, TAF5, ABT1, RNF214, SRR,
PWWP3A, ZC3H6, SKP1, SREK1, AKT1, ALDH1B1, ETV2, PLIN3, OIP5, DBT, CFAP299, MAD2L2, ELMO3, TACO1, TSPYL4, RGS14, ASPH, USP20, FOXA3, FA2H, PTPN2, NCOA4, SLC71A2, ZNF589, TARS3,
RGS11, FHAD1, STRADB, CLOCK, RBM17, KIF5B, POLA1, PCYOX1, LRRC47, PUM3, SCARF2, ZNF557, NR2C2, SUPT16H, NPTX1, NUP210L, IGFBP5, CSAD, CHCHD1, NKIRAS1, GABRE, PHF5A, MEX3B, OXLD1, PTK2B,
FAABTP, SEPTIN7, ZDHHC24, PDE6D, CALM2, SDK2, ZNF737, ACYP1, ZNF565, PTPRN2, PTPRF, HOXC10, PLPBP, PPP1CC, MAP4K3, CUL1, GKAP1, CUZD1, MTLN, SMS, SLC9A8, BRINP2, MAF1, C17orf67, PGBD3,
MAPKAPK5, INKA1, YARS2, PSMD8, RPS24, FMO4, CATSPER3, ZNF18, ARLN, KIAA0825, SAMD14, TOP3B, CCDC39, MAPDA, DCTN6, PDZD8, WHR1, POLR3K, CFAP52, TNIP2, CMC4, CSNK2B, GREM1, SAP30BP, RINT1,
THAP2, VPS11, RASAL1, GGT7, SH2B3, UBE2D3, WWC1, HELB, MTUS2, FZD2, NCAPD2, ACVR2A, CTDSPL2, RNF149, TPRA1, AP4E1, TCN2, SPHK1, PIGW, PINX1, NOD1, TRAFD1, PRRC2C, MRPS21, PRSS16,
SCFD1, SUGCT, SLC25A16, RASD2, HJV, MRAS, PCDH17, PRKRIP1, DRAP1, CPSF3, FANCD2OS, SF3A2, JMJD8, TSPAN1, MAMLD1, MET, KLF2, FYN, SPICE1, SPNS2, ITGA8, DEPDC1, RANBP2, ZNF12, LIN7B,
PJA2, HADH, PARP10, MTMR2, PML, B4GALT2, SEMA5B, HPCAL4, CDC25B, PRPSAP1, SEMA4A, EP400P1, CKAP5, CLDN1, CEP55, ID2, MBD1, CEP85L, MAP4K2, CLYBL, BARHL1, SCIN, ZNF674, TSPYL2, POLR3F,
NOP9, TET2, CABLES2, EPHA5, CCDC12, EDEM1, ZNF527, DUS2, DHRS7B, ZNF445, ZNF616, LRPPRC, KIF13A, PTBP1, ZNF764, ARNT, RPL7L1, MTR, TSC1, RGMB, NT5E, SCGB2A1, ZMIZ1, FAM156A, FAM131B,
CYP39A1, PSMG4, EAF2, SDCBP, SPCS3, SSNA1, TMEM165, CLP1, FBXL12, WDR91, MIF4GD, L3MBTL3, PSMC2, TRMT6, LRRIQ1, CAPG, CHRNA5, CBLC, VENTX, RXRB, SPIN1, OSBPL6, THRA, THNSL2, RNF170,
HLA-A, H2BC11, SFXN5, ATP1A4, PPAT, AKAP10, VAPB, HES2, RAP1GAP, TARBP1, GMDS, PRR5, HOOK3, MFHAS1, RBM39, PACSIN2, ZKSCAN4, PPP2R1A, IFTAP, STT3A, WHAMM, ZNF578, ANKRD6, TMEM59, MZT1,
PARP4, GNAO1, LRRC40, NCKAP1, TRAF3, TMEM60, KNTC1, RPL14, LIN37, PCCA, TRMT5, POLH, GALT, SYNGR1, BTC, SH3BP4, TOR1AIP2, ABCD1, ZNF101, MON2, DUSP22, ACSL1, SLC5A2, PLCD3, WDR13,
OBSL1, PKD1, PGBD5, APBB1, HDAC4, MTHFR, GNL1, OSTC, NAGLU, MBTPS2, MAEA, LRBA, TOX3, ANKRD36, PDCD11, TSNARE1, IQCE, STAT2, ATP5F1D, XPO5, RPL24, GLE1, LMO7, COPS6, DHRS9,
PRR5-ARHGAP8, OR2V2, PROKR1, ZNF580, ANXA4, FBXO3, PPIA, PANK4, WSB2, SH2D5, ABCG1, TSLIG3B, SARAF, POLR2A, SNTB1, EMG1, SYMPK, ZBTB39, CERCAM, CCDC191, KLHL32, C20orf144, DUS3L, RTL10, KMT2E,
CDC42, NUPR1, RP1, SLC4A2, COL21A1, DCUN1D5, MPZL2, SSBP1, ANKLE2, RNF157, SRSF7, IL1R1, WASF3, BTK, ALKBH2, RND3, PER2, TOM1L2, TYMP, COPG2, ADTRP, KRT10, UNC93B1, ADAMTS1, ATP5MG,
HOPX, AMPD2, MDH1, SLC25A30, TRIM32, RWDD1, PABIR3, TRAF7, DCPS, SCAI, NT5DC2, FAM86C1P, TRIQK, RCC2, ENC1, GLCCI1, MMUT, FRY, SPTB, VTI1A, CDC16, FAM227A, ZNF254, MRPL51, ATG16L1,
MKI67, RETREG3, FBXL13, NEK1, SMNDC1, SLC8B1, NKX3-2, YIF1B, TMEM214, NICN1, TOP2A, RBM15B, GVQW3, SUCLG2, ZNRF3, ARL4C, SLC36A4, MEA1, CCDC107, SAMM50, HAPSTR1, TLCD5, FEZ2, TEX14, GANC,
DNAH7, CPTP, ZNF524, TFDP2, CCDC177, TRAF3IP2, NFATC2IP, DUSP8, BAG6, TMX3, ZNF410, SLC13A4, SIVA1, GAB1, SLC39A14, HRH1, CHP1, LRRN1, SPSB3, S1PR2, DCC, TIMM8A, TEF, HPGD, IDS,
MAP1A, DDX17, AKAP8L, DNAAF10, ETFBKMT, EVC, MROH6, SPOPL, MTOR, INAVA, WSCD2, UPF3A, CD8A, RNMT, SYS1-DBNDD2, WIPI2, DHCR7, B4GALT5, CCDC121, DDX49, ZNF454, ELOF1, TTYH2, IDH3G, USF3,
ZNF790, TSLP, PLEKHO2, DEXI, ARVCF, ELMOD3, TTPAL, CUL3, TTC39B, KCNA4, SLC24A1, MARCHF10, BANF1, PANK1, CHKA, RPSA, ACYP2, CEP57L1, MADD, CNIH1, SMOC1, NDUFA3, SGK3, MYO1B, CAV1,
METTL5, PDZD11, ASRGL1, FRS2, SMAD4, DOK1, CFAP46, SCAMP2, SLC39A4, MOCS2, MYBBP1A, ZNF200, CC2D2A, ADGRL4, DZIP3, SFXN2, RAB5C, LCP1, ANKMY2, GCSH, LINGO1, CLPX, CEP290, LOXL3, ABTB2,
ATP5F1B, SMPD3, SGSM3, NFRKB, OSER1, DPH3, FIP1L1, AGPS, CDH6, ARHGAP20, PTPN13, SIRT3, NDUFS1, FLNB, SLC25A3, ZWINT, OLFML2A, NOP2, B3GNT4, PSMA2, ERGIC2, MYOF, SPAG9, DCTPP1, POLR3A,
KLRF2, PTPN9, PCDHGB5, BAIAP2L1, BCL10, KMO, TFDP1, NAP1L1, APCDD1, CSRNP2, SYT5, PLEKHG2, DHX40, PIF1, PTPN14, HARS1, TMED8, LACC1, DEPDC5, PLXDC2, ZNF326, PPP1CA, ADAMTS14, FLII, C8orf82,
SEM1, GPR21, CYC1, USP40, STK11, RUNDC3B, TMEM222, TMEM50B, RDX, HNRNPH1, SH3GL2, RBBP8, KDM7A, NEK10, PM20D1, NRCAM, PNPLA4, TANC1, ZNF92, NEDD8, CRELD1, RPS3, ZNF48, MSL1, SLC16A13,
C12orf43, MIGA1, MLEC, FANCB, AKR1C3, CRAT, RAB30, TICAM1, DESI1, ANO7, DENND4C, MOK, FAM131C, ANKRD27, TARS1, TBC1D22A, ACAP3, ASAH1, NTNG1, MORC3, ADCK1, TMTC3, PAG1, TBCK, FLAD1,
ZRSR2, LRRC27, SNX22, CASKIN1, CASC3, S100A10, TRPV6, RHCE, FRMD5, VPS29, BAP1, CXorf38, LCMT2, WDR5B, SDHC, ZNF805, CCT6B, THUMPD2, FNDC10, SLC27A2, PIAS4, RNF111, HTR2A, TFPI, ACTR3B,
SMIM1, IGFBP6, MED29, OCEL1, MAP7, TRIM62, PRMT5, ADH1C, ITGA6, WDR83OS, UTY, GCLC, PRKD1, NUDT18, LDLR, ZFAND2B, SLC4A10, LHFPL5, GZF1, CROT, NMNAT3, TIMM10, LMO2, OR2F2, FGFBP2,
TST, RUNDC3A, MCM8, NECTIN1, SP5, GCAT, LCORL, GALNT17, IPO4, PCIF1, MAN2B1, CYRIB, SDHAF1, ERCC3, CASP8, CDYL, RAB11B, FIGN, RNASEL, FAM220A, ZNF605, MTMR8, MAPK15, OSCAR, LMNB2,
PGGHG, ZNF324B, RRP7A, UCK1, GREM2, NOLC1, RHPN2, ST8SIA1, PRKD3, SAXO4, RPS6KA2, NBN, DNAJC7, TNNC2, TPCN1, FSD1L, ZNF229, TPST2, PSMC3IP, RNF6, CCZ1, L3MBTL1, ITGA5, RTN4RL1, GNPNAT1,
PSKH1, ZNF530, COX6B2, RIPK1, DUSP5, MAP3K3, WDR75, SLC35F5, MRPL2, KBTBD11, SGCB, KCTD9, C16orf46, PLCB3, USP30, KLHL12, EVL, BOD1L1, GABBR2, SMARCC2, KCTD20, DERPC, IL10RA, RBM33, BRF2,
SAMD4B, EZR, TMEM101, RFX4, DHRS4, C8orf44, PRMT2, NTRK2, PDP1, C11orf71, TMEM120A, EXOC5, ZNF419, PRKAA2, AKAP1, GFOD2, PPM1J, PXDN, TRPC7, FRAT1, EMID1, POLG, EARS2, ABCB10, RTL6,
ZNF212, DAXX, TMEM179B, IDNK, PRKAG2, PHF10, STAG1, AMMECR1, RHOB, TOP3A, PLEKHH1, NCOR1, COL27A1, RAP2B, CORO1B, CITED4, LRRC59, MARCHF7, FANCE, PPEF1, IFT70B, MCMDC2, VANGL2, ENGASE, C9orf85,
ZDHHC23, PROX1, ADD1, PLXNB3, BROX, C11orf96, GCFC2, CDKN3, HIP1R, SCLY, AP3M1, SRFBP1, GPATCH1, NAA16, KLK10, GTPBP4, EP400, SLC20A1, XRCC3, TK2, UPP1, SCCPDH, PLCB2, ZDHHC18, FAM161B,
VPS26A, EPN3, RBBP7, TMEM78, CDK11B, C8G, C4orf46, UBE2S, TAF1B, UGCG, TESK1, FAM149B1, RPS10-NUDT3, GATB, TYW1, EIF2AK3, TANK, PRTG, RAB8A, RUNX1T1, C8orf33, SLC1A5, MYO1F, ANKRD53, SNRNP35,
OASL, COMTD1, EFTUD2, NTN1, SLC25A45, DMGDH, OGFOD2, ATP11B, ODAD3, MAPRE2, FOXJ3, ZNF77, VIPR2, CXADR, CAPN5, CBX8, TK1, EPHA6, LUC7L2, ELP2, ADAMTS9, CCNE1, EFHC1, TFB1M, ACAD11,
PIBF1, FAM20B, CRACR2B, AFF3, FAM219A, C5orf47, NAGPA, MRPL57, KIF3C, AKR1D1, PPIB, SOCS4, GTF2H3, NBEAL2, GPR137C, EIF1AX, LMX1B, BACH2, CSTF2, NUCKS1, PCNT, ZNF823, BCCIP, ZNF438, PNPLA8,
DUSP3, CCAR1, GLCE, RGL2, PRKACB, SLC39A8, CTSV, HSPA2, VMA22, SNRPD2, PSIP1, DLAT, GTF2F2, CCDC88C, ANGPTL4, EFCAB14, TMEM265, MAN1A1, RCAN1, PROK1, ZFYVE27, DHRS4L2, RAB2A, RAE1, SEMA6D,
TIGD5, MYORG, ORMDL3, FADD, ABCC1, NAA50, XPO6, PIP4P2, FBXL8, NCOR2, COQ6, MASP2, GPN1, ABCF1, ZNF335, TSTD2, ADAM10, POLM, FDFT1, PLEKHH3, MIMS2, RDH13, RAB34, MICU3, GLT8D2,
MED4, ZCCHC3, GRB10, ZNF563, PRKCG, BEX2, TRIM36, SAMD3, AP2A2, KCTD12, SYNE4, MDN1, NCAPH, TNPO3, PSAP, TAF8, ANKRD17, AK7, RMND5B, BLOC1S6, COX7B2, PEX16, SUPT6H, GPR162, CAND1,
RGS5, GRHL2, GPX1, ZNF829, HSPB1, ZFTRAF1, NHLRC3, DOK4, SNRPD3, UBP1, USP51, FANCA, BLNK, RINL, PDCL3, RPL36, MLF2, MRPL19, SLC25A22, TAFA2, PNKD, NETO1, LANCL2, ADAMTS6, IRS4,
FAM234B, ZDHHC17, WBP4, NEDD8-MDP1, BCDIN3D, TP53BP1, BHMT2, KLC2, FOXQ1, PLA2G15, CNOT6, GOLGA3, DNM3, ESPN, SLC16A9, TTC14, XRCC6, ANTXR2, ANKRD34B, CCDC122, FGF5, UTP25, MRPL47, ENTPD5, MIA3,
AKAP8, ZFHX3, ABR, PRKRA, SUGP1, OFD1, GON4L, TCERG1, COLEC12, STK26, CCDC66, CCDC88B, ANKZF1, LARP1, HNRNPU, SI, PSMF1, ZNF607, WDHD1, ITSN1, ARL8B, DHRS1, EIF1B, LHB, RBM23,
POU2F2, LRR1, PYGB, CLPTM1, TPBGL, MUC13, SLC30A4, NAV1, HAP1, AZI2, SFMBT1, UBE2N, C18orf32, C6orf47, INTS7, ZNF652, IL1B, IER5L, AGGF1, CC2D1A, MIER1, KIRREL1, MOXD1, APOM, TLE3,
PAQR9, PHAX, BLVRB, BMF, GMFG, ZNF821, FOS, RBPMS, ZBTB20, FERMT3, ASB1, CDH8, CCDC125, TTC17, ZBTB34, NOTCH2NLA, PNPLA7, PHC3, KIF27, ZNF32, C1D, NR2C1, COG3, HOXC4, SDC3,
DIAPH1, HDAC6, ADGRA3, CCN3, STOX1, TMEM127, ARL13B, RBM4, HAS3, E4F1, PRMT3, STX17, HBM, MTARC1, CCDC74B, PANK2, MAF, EIF2A, INO80B, PRSS36, CCDC150, NSRP1, CRTC1, OGFRL1, MUS81,
HR, ZNF184, ABCB6, ITM2B, ALMS1, ACD, CA8, CDCA2, NECTIN2, ITGAE, KDM5B, HBS1L, FAM107A, EPS8L2, ZNF354B, ACP3, PDX1, ENDOU, FSIP2, ARL2BP, WDR74, LIMCH1, TMEM45A, RASA3, MAB21L3,
LRRC58, KIN, YWHAE, RFWD3, EOMES, TVP23B, ETV5, TIPE1, SORCS2, NSD1, PSPC1, TRMT61B, TTC24, CTNNB1, EIF2AK2, RAB23, COMT, NDUFS2, RSPH1, SF3B6, ROCK1, PLEKHA3, CRACDL, UGDH, SIN3B,
ENPP4, KCNJ4, TRIM4, RSAD1, SLC30A6, DAP3, UBE2F, IGF2BP2, CBFA2T2, TEDC2, SURF4, ZNF551, MED15, ZNF689, WDR77, MRPL3, PCSK5, TRMT112, ZC3HC1, MCL1, RNF166, AREL1, MAU2, RERG, PDIA3,
HSPA1B, STON1, HOXA1, MRC2, DDX5, FLOT1, MOSPD3, PGM3, PRR34, ZNF414, STK38L, PSAT1, CDK6, ERBB3, TBC1D9, NEIL3, PEDS1-UBE2V1, TDRD10, GCG, ADNP2, ASGR1, SHISA3, PLPPR1, WSB1, FAM32A,
PLPP4, CEP97, MTRFR, ELAVL2, NT5C2, ZFTA, DOCK5, CYB5R2, EDA, TMA16, TOR1A, UBE2G2, WRN, MED18, MSH2, OCIAD2, WFDC3, MYCN, GSAP, AURKB, EBPL, EHBP1L1, PPFIA1, TRIM28, RPL13,
ACTRT3, KAT5, PCK2, GCLM, VCL, SHISA9, ADAMTSL3, HMCN1, ESM1, TMEM97, GRIN2C, SEC23A, IFI16, ARMCX5, SPATS2, RBCK1, YIPF6, ITGB2, HSPD1, HPS1, FOXO3, CPT1A, RPL8, DSTYK, MRNIP,
HLA-F, DDHD2, KPNA4, RPS21, LDHB, MELTF, MSRB3, SCYL1, TTC23, PSCA, NCDN, DBNL, ODR4, CFAP99, UBAC1, UHRF1, NOPCHAP1, PBX1, IP6K2, TTC21A, C11orf24, ABHD14A, CEP128, CARS1, DUSP7,
FNDC3A, RAB3GAP1, PRRX1, ALDH3A2, MYG1, MAP1S, HGS, PVALB, SEC61A2, PI4K2B, FAM53C, C1orf54, PJA1, FBXO33, C19orf25, GLI1, SLC35E2B, TBC1D8, SDK1, UQCR11, PYURF, SLFN5, CLN3, EPM2A, CELF6,
RAB11FIP3, IFT38, TRMT13, PKP3, UFL1, RABGGTA, EIF3A, PAM, ZNF341, LRRC42, LPP, MATN3, TRIM38, SLC66A2, RFC5, RCE1, MAN2A1, SLC2A4RG, VPS37B, SRSF3, TWF1, RPL30, CERS6, ABCF2, ASPHD1,
TRAPPC8, ZNFX1, SSH3, FNBP1, CFLAR, CPEB2, LDOC1, ANK2, RSU1, RBL1, LMNA, GRPEL2, SH3GLB1, GJC3, NUS1, FMNL2, TMEM192, ROR1, KRT2, LTBR, SIAH2, TMTC4, ZNF621, BACE1, ARL14EP,
ZNF502, UTP6, FGF18, CLTC, WIPF3, HMBOX1, ZNF441, ZNF488, CEP72, HEG1, DBF4B, GSPT2, SGSH, PRELP, MRRF, NFKBIE, PCNX2, PFDN6, ACSM3, TTC12, KBTBD2, ORMDL1, NHLRC4, SLC7A11, TIGD7,
HYAL3, RPL7A, C11orf52, NUP35, HNRNPH3, LAMA5, PLEKHS1, ZNF653
